Gene set: PMC8044356-Table_1.docx-0-MITF_MITF
Species: Homo sapiens
Database: Harmonizome dataset Rummagene Transcription Factor Associations 2026
Study: PMC8044356
Set type: transcription factor
Association: gene-transcription factor associations from automated text-mining of biomedical literature
Measurement: association by text-mining

Genes (64):
NCOA4 PIK3CD MSH3 MST1R MTOR MSH6 PDCD1 NSD1 PARP2 P2RY8 PHF6 NFE2L3 MUTYH NOTCH3 NF1 PIK3R1 PAX5 MSH2 NRAS MRE11 MYC PRKN PALB2 MTAP MPL
NKX2-1 NOTCH2 PIK3CB NCOR1 NPM1 PIK3C2G PARP1 PDK1 PHOX2B MLH1 NF2 NEK11 NBN PDGFRA PBRM1 PCBP1 PDGFRB NFE2L2 NFKBIA MYCL MLH3 PIK3CA PDCD1LG2 PIGF MKNK1
MYCN PARP3 NT5C2 NTRK1 PIK3CG NT5E PCNA PIK3C2B NAV3 MYD88 NOTCH4 NTRK2 NTRK3 NOTCH1
